GO term: aminobutyraldehyde dehydrogenase (NAD+) activity
Species: Schizosaccharomyces pombe
Database: Gene Ontology annotations
Description: Catalysis of the reaction: 4-aminobutanal + NAD+ + H2O = 4-aminobutanoate + NADH + 2 H+.
Identifier: GO:0019145
Parent terms: is a aldehyde dehydrogenase (NAD+) activity
Aspect: molecular function
Evidence codes: IBA biological aspect of ancestor

Genes annotated directly (1):
- atd3 (betaine-aldehyde dehydrogenase Atd3): enables, IBA
